Disease: 3-methylglutaconic aciduria type 7a
Species: Rattus norvegicus
Database: Rat Genome Database disease ontology annotations
Description: A 3-methylglutaconic aciduria that is characterized primarily by increased levels of 3-methylglutaconic acid (3-MGA) associated with variable neurologic deficits and neutropenia and that has material basis in heterozygous dominant-negative mutation in the CLPB gene on chromosome 11q13.4.
Identifier: DOID:0081133
Synonyms: 3-methylglutaconic aciduria, type VIIA; 3-methylglutaconic aciduria type VIIA, autosomal dominant; MGCA7A
Parent terms: is a autosomal dominant disease; is a 3-methylglutaconic aciduria type 7
Evidence codes: ISO sequence orthology

Genes annotated directly (1):
- Clpb (ClpB family mitochondrial disaggregase): ISO from OMIM; ISO from ClinVar PMID:25597510
